Organism: Schizosaccharomyces pombe
Source: PomBase single-locus phenotype annotations

Genes whose perturbation gives this phenotype (1):
- sme2 (ncRNA): sme2deltaB (partial_nucleotide_deletion, Not assayed or wild type, microscopy) PMID:22582262; sme2-m (nucleotide_mutation, Null, microscopy) PMID:22582262; sme2deltaC (partial_nucleotide_deletion, Null, microscopy) PMID:22582262; 3 more

Phenotype: delayed onset of homologous chromosome pairing at cis-acting homologous chromosome pairing region
A cellular process phenotype in which homologous chromosome pairing during meiosis (synapsis) is delayed at a cis-acting homologous chromosome pairing region such as the sme2 locus.
Identifier: FYPO:0003055
Synonyms: delayed homologous chromosome pairing at cis-acting homologous chromosome pairing region; delayed onset of homologous chromosome pairing at meiosis at cis-acting homologous chromosome pairing region; delayed onset of synapsis at cis-acting homologous chromosome pairing region
Parent terms: is a delayed onset of homologous chromosome pairing; is a abnormal homologous chromosome pairing at cis-acting homologous chromosome pairing region
